Adrenal Gland Male 40-49
Homo sapiens, Enrichr library GTEx Tissues V8 2023

Set type: genes expressed above or below average in a tissue or tissue sample
Resource: https://gtexportal.org/home/

Up-regulated or higher (100):
FNDC4, ADGRV1, GRAMD1B, ZNF275, ABCF3, MCOLN3, PLBD2, RMDN2, SREBF1, CYB5B, PEBP1, FDX1, AKAP7, TMEM150C, CYP17A1, DBH, ZNF280A, KLHL4, IFITM10, GSTA4, FDXR, HSD3B2, CELA1, ALAS1, NR5A1,
FBXO9, SLC23A2, AADAC, CYB561A3, CTSA, ABCC3, SOAT1, GNS, GSTA3, CIMIP2B, CYP21A2, NR0B1, ERN1, KLHDC8B, ALKAL2, SLC47A1, CLRN1, MC2R, EPHX1, SNTB1, TSPAN12, C2CD2, SEMA6A, C4B, KCNQ1,
RDX, IDH1, AKR1B1, DHCR24, STAR, KCTD14, SCAP, ABCB1, SCARB1, GNPTG, ALAD, RGN, RARRES2, MAP3K15, CTNNAL1, RBBP7, MRAP, HDHD3, KCNN2, MGARP, TM7SF2, GSTA1, DLK1, ASB4, POR,
SLC8B1, SERPINA5, AOX1, AMHR2, GALM, PAPSS2, WHRN, CYP11A1, PORCN, DEXI, FAM43B, MAP3K5, TBX3, VWA5B2, SLC40A1, KCNK3, CYP11B1, SLC16A9, LONP1, KCNJ5, PLEKHA5, AS3MT, CREBL2, AQP11, PHOX2A
